Set: PMC7506548 F2
Species: Homo sapiens
Database: Enrichr library PFOCR Pathways 2023
Study: PMC7506548
Set type: genes read from a pathway figure of a published paper
Resource: https://pfocr.wikipathways.org/

Genes (10):
- NLK (nemo like kinase)
- NLRP12 (NLR family pyrin domain containing 12)
- OTUB1 (OTU deubiquitinase, ubiquitin aldehyde binding 1)
- OTUD7B (OTU deubiquitinase 7B)
- PELI1 (pellino E3 ubiquitin protein ligase 1)
- RELB (RELB proto-oncogene, NF-kB subunit)
- TBK1 (TANK binding kinase 1)
- TNF (tumor necrosis factor)
- TRAF2 (TNF receptor associated factor 2)
- TRAF3 (TNF receptor associated factor 3)
